nucleobase biosynthetic process
Homo sapiens, Harmonizome dataset GO Biological Process Annotations

The chemical reactions and pathways resulting in the formation of a nucleobase, a nitrogenous base that is a constituent of a nucleic acid. (Gene Ontology, GO_0046112)

Link: http://amigo.geneontology.org/amigo/term/GO:0046112
Set type: biological process
Association: gene-biological process associations from curated gene annotations
Measurement: association by literature curation

Genes (16):
ADA, ADA2, APRT, CAD, CMPK1, DHODH, GART, GMPS, HPRT1, MAPDA, PAICS, PPAT, PRPS1, PRTFDC1, SHMT1, UMPS
